Organism: Homo sapiens
Source: ChEA3 tissue library, brain
Content: genes co-expressed with the factor in samples of this tissue

Co-expressed genes (300):
DDX17, EIF4G2, PTPRS, CTNND1, CEP170, ZKSCAN8, DCHS1, DLG5, WSB1, OGT, POGZ, PCDHA4, UBR4, SMG1, KANSL1, OGA, PRRC2B, CHD9, CLASP1, KMT2E, CELSR3, SPEN, KIF21B, PGAP1, GTF2IP4,
KIDINS220, HMGCS1, MAGED4, IGSF3, DPYSL3, ZMYM2, ZNF445, PHIP, RP11-206L10.2, AFF4, GADL1, UBA1, NUMA1, FNBP1L, MED13L, MATR3, TOP2B, TP53BP1, NSD3, SEMA6A, CRMP1, NR2C2, AFDN, ZNF292, ZNF638,
NREP, SF3B1, VANGL2, DDX3X, DDX5, TNKS2, XPR1, TUBB, KDM3A, H1-0, CFAP69, ROBO1, DNAJC10, ARID1A, KCNE4, KDM5B, UBR5, KMT2C, ARID2, RBM5, MTCL2, CTNNB1, TTC3, ZSWIM8, ALPK1,
IVNS1ABP, GSE1, MAGED4B, WDR6, TMTC2, IGLON5, MPDZ, RDH16, MYORG, SLC35E2B, FAT1, ARL10, SOX9, WDR19, SON, FOXG1, PARP6, TIGD1, ADGB, ZSCAN30, AKR1B15, SLC25A36, SMCHD1, RAI1, RIMKLB,
SRGAP3, RP11-384K6.6, WASH5P, MED13, RFX3, ERVW-1, TIA1, CKAP5, NCAM1, NYNRIN, EFNA2, KMT2D, MIB1, NEO1, CACNA1H, RGMB, PUM2, WDR26, FRYL, DDX6, TMEM182, GSK3B, TET2, CSPG4P12, ARID1B,
SBF2, RASEF, SLC44A5, CTD-2554C21.2, CREBZF, SRCAP, MAP1B, ASTN2, LRRN1, PANK3, GNG2, MAPK8, CREB5, FAT4, SZT2, PCF11, WDR27, ACSM2A, MACF1, PARP15, HUWE1, AL023806.1, ZBTB10, LRP8, APOL4,
KIAA1549, LDHAL6CP, KYNU, KDM2B, TRIO, PHF12, CHD6, FSIP2, TUBA1A, TNKS, JMJD1C, SALL2, SPAG9, HTN1, LINC02898, LMBR1L, IGF1R, FARP1, TCAF2, JARID2, ZMIZ1, RAF1, EEF1G, ZC3H11D, USP9X,
TAOK1, SLC4A8, GLG1, GTF2I, PPIP5K2, WDFY3, MYT1, ALMS1, ZNF417, SYNE2, GPC2, KDM3B, ZNF117, DCC, WDPCP, GPATCH2L, CFLAR, LRP6, PLCG1, ZNF471, RNMT, BCLAF1, OBSCN, AKAP13, KMT2A,
BNIP3L, CLK1, MTSS1, MIR9-1HG, KLF12, ARMCX4, RBFOX2, DPYSL2, REV3L, MAGI1, ATM, DMTF1, CD46, ZNF154, EXOC7, NF1, TTYH3, SLFN12L, ST8SIA2, ADAMTS10, EP300, NNAT, SETBP1, CEP95, LHX2,
KLRD1, CCDC14, TANC2, BAZ2B, YWHAZ, NLGN4X, PTPRG, HNRNPA0, GPC4, ADAMTS9, SETD5, VCAN, AP002962.1, FRMD4A, TPH2, UGT2A1, SH3BP2, FAM241A, MYEF2, NAV3, USP22, MATCAP1, MTMR3, PRRC2A, XPO1,
INTU, RP11-673C5.1, MED23, DDX39B, BIRC6, ROBO2, ZBTB37, RP11-749H20.3, KAT6B, SOX11, DNM1P51, ARIH1, ZC3H12C, MEX3C, FBN3, SLC5A1, NBEA, SKIL, BLOC1S6, CLN5, GSTM2, PNISR, AC024560.3, STARD9, DOCK7,
ARHGAP21, UHRF2, SMARCC2, NAV2, RP3-403A15.5, ZNF609, LDB1, CHD2, SEMA6C, DACT1, ANKRD50, LENG8, POLR2B, PLXNA3, PBX1, KSR1, BTAF1, SULT1B1, ERC1, PCNX1, DENND5A, SETDB1, ALG10B, SPG11, EDNRB

Transcription factor: ZNF532 (zinc finger protein 532)
